Gene set: myeloid leukemia
Species: Homo sapiens
Database: Harmonizome dataset GWASdb SNP-Disease Associations
Description: A leukemia that is located_in myeloid tissue. (Human Disease Ontology, DOID_8692)
Link: http://jjwanglab.org/gwasdb/gwasdb2/gwasdb2/go_trait/DOID:8692
Set type: disease
Association: gene-disease associations by manual GWAS curation
Measurement: genetic association by data aggregation from genome-wide association and other genetic association studies

Genes (179):
CCDC170, CACNA2D3, CALCR, MALRD1, SLC51A, CLPB, ZFAND4, CNTNAP2, SMAD6, KLHL32, PTPRJ, APP, TRAPPC9, CPS1, FRMD5, SUPT3H, GALNT1, RYR2, SPMIP2, AIG1, MDGA2, SHLD1, ARFGEF1, EGFR, MAGI1,
MAP2, BMPR1B, NRXN3, ERBB4, CHST11, PXDNL, ZNF385D, CYP2C8, TPK1, CHD9, ANKFN1, ELMO1, ADAMTSL3, PCDH9, USP45, PAX2, SLX9, SDHAF3, CADM1, FGF12, DEUP1, KCNJ3, LPA, PTPRD, NRG3,
RPS6KA2, AOX2P, GRIN2B, ALPK3, LHPP, DCLK1, MEMO1, SOX5, LINC00540, FRMD4A, ARMC8, COL13A1, EIF3E, NGEF, ASS1, FBLN1, SRD5A3, SEZ6L, ESRRG, TFEC, LDB2, C6orf89, TBC1D22A, PRR16, LIMCH1,
KIAA1217, GBA3, KIF13B, MACROD1, MLPH, DOP1A, ABCC11, CADM2, GARIN1B, HS3ST4, UMODL1, SERPINB11, SCHIP1, LOC339862, SORCS1, AKNAD1, PCDH15, WHRN, IQCJ, KCNB1, ATP6V1E1, ASTN2, UBE2W, ASPA, MAD1L1,
LAMA2, TMEM132D, LOC728755, LUZP2, GLIS3, ELOVL6, NTM, SBF2, LYN, GALNTL6, FRMD6, SCUBE1, LINC00578, ITGB2, TRMT9B, TMEM165, CCDC174, ANKS1B, MACROD2, SNCA, SRGAP1, SLC9A9, SEMA3E, TOX, ARHGAP15,
SGK1, CNTN5, RELN, NKAIN3, CLOCK, ABCC5, LRP5L, LINC01621, SGCD, FGF6, SPTBN1, CD38, SLIT1, CFAP299, THADA, CLIC5, PARD3B, PADI3, NUP160, SLC8A1, MAN2B2, CSPP1, SCN3A, KMO, FAM163A,
NXPH1, FAM111B, KIF16B, SAMD3, IRAK3, PDZRN3, OSBPL1A, ATXN1, MICOS10-NBL1, SNAP25, CTIF, DCAF4, ERC2, ENTREP2, PELP1, DAB1, CFAP61, PDCL2, CHD2, IKBIP, APAF1, ABCA8, ZFYVE1, SLC2A5, TCF3,
CPM, CACHD1, NBEA, RBFOX3
